vesicle cytoskeletal trafficking (GO:0099518)
Danio rerio, FishEnrichr library GO Biological Process GeneRIF

Set type: genes linked to the term through PubMed papers that mention both

Genes (10):
dync1h1, cep131, stx16, mical2b, micall1a, micall2a, micall2b, mical2a, wdr18, bbs4
